Organism: Homo sapiens
Source: Harmonizome dataset GeneRIF Biological Term Annotations
Set type: biological term
Association: gene-biological term associations from literature-supported statements describing functions of genes
Measurement: association by literature curation

Genes (28):
MAPK14, HTR2A, GHRL, CNR1, CDH1, IL6, CHGA, ADRA2A, OGT, GNRH1, TACR1, CCL16, FAAH, LCT, MLN, IL10, CHRM3, PRSS3, SLC6A4, PSMB4, TPH1, ADRB3, HTT, CRP, MAPKAPK2,
TLR4, COMT, CRHR1

Gene set: ibs
A disorder with chronic or recurrent colonic symptoms without a clearcut etiology. This condition is characterized by chronic or recurrent ABDOMINAL PAIN, bloating, MUCUS in FECES, and an erratic disturbance of DEFECATION.. A syndrome that is a functional bowel disorder characterized by chronic abdominal pain, discomfort, bloating, and alteration of bowel habits in the absence of any detectable organic cause. (Experimental Factor Ontology, EFO_0000555)
